Organism: Homo sapiens
Source: Harmonizome dataset HMDB Metabolites of Enzymes
Set type: metabolite
Association: protein-metabolite associations by manual literature curation
Measurement: association by literature curation

Genes (34):
- MOGAT3 (monoacylglycerol O-acyltransferase 3)
- DGAT1 (diacylglycerol O-acyltransferase 1)
- CPT1A (carnitine palmitoyltransferase 1A)
- APOA4 (apolipoprotein A4)
- CPT2 (carnitine palmitoyltransferase 2)
- CES1 (carboxylesterase 1)
- LPL (lipoprotein lipase)
- LIPF (lipase F, gastric type)
- MOGAT1 (monoacylglycerol O-acyltransferase 1)
- CETP (cholesteryl ester transfer protein)
- LIPE (lipase E, hormone sensitive type)
- PNPLA4 (patatin like domain 4, phospholipase and triacylglycerol lipase)
- PNLIPRP1 (pancreatic lipase related protein 1)
- APOA5 (apolipoprotein A5)
- PNPLA3 (patatin like domain 3, 1-acylglycerol-3-phosphate O-acyltransferase)
- PNLIP (pancreatic lipase)
- APOC3 (apolipoprotein C3)
- MTTP (microsomal triglyceride transfer protein)
- CPT1B (carnitine palmitoyltransferase 1B)
- LIPG (lipase G, endothelial type)
- APOE (apolipoprotein E)
- MGLL (monoglyceride lipase)
- PLB1 (phospholipase B1)
- MOGAT2 (monoacylglycerol O-acyltransferase 2)
- SLC27A1 (solute carrier family 27 member 1)
- P4HB (prolyl 4-hydroxylase subunit beta)
- CEL (carboxyl ester lipase)
- APOA1 (apolipoprotein A1)
- APOB (apolipoprotein B)
- LIPC (lipase C, hepatic type)
- LIPA (lipase A, lysosomal acid type)
- PNLIPRP2 (pancreatic lipase related protein 2 (gene/pseudogene))
- CD36 (CD36 molecule (CD36 blood group))
- DGAT2 (diacylglycerol O-acyltransferase 2)

Gene set: TG(20:5(5Z,8Z,11Z,14Z,17Z)/20:2n6/20:5(5Z,8Z,11Z,14Z,17Z))
Link: http://www.hmdb.ca/metabolites/HMDB55753
